GO term: malate-aspartate shuttle
Species: Canis lupus familiaris
Database: Gene Ontology annotations
Description: The process of transferring reducing equivalents from NADH in the cytosol to the mitochondria via malate. Cytosolic aspartate aminotransferase converts aspartate to oxaloacetate, and cytosolic malate dehydrogenase uses NADH to convert oxaloacetate to malate in the cytosol; the malate-alpha-ketoglutarate carrier then transports the malate into the mitochondria where mitochondrial malate dehydrogenase uses NAD to convert malate back to oxaloacetate; the electrons on the reduced NADH are then available for use in the electron transport chain; mitochondrial aspartate aminotransferase converts oxaloacetate to aspartate, and the glutamate-aspartate carrier transports the aspartate back to the cytosol to complete the cycle.
Identifier: GO:0043490
Synonyms: malate aspartate shuttle; malate/aspartate shuttle; malate:aspartate shuttle
Parent terms: is a NAD+ metabolic process
Aspect: biological process
Evidence codes: IBA biological aspect of ancestor; IEA electronic annotation

Genes annotated directly (3):
- SLC25A22 (solute carrier family 25 member 22): involved in, IEA
- SLC25A11 (solute carrier family 25 member 11): involved in, IEA
- GOT1 (glutamic-oxaloacetic transaminase 1): involved in, IEA

Genes annotated directly: involved in, IBA; IEA (4):
SLC25A12, A0A8I3NC10, SLC25A18, SLC25A13
